regulation of cholesterol metabolic process
Homo sapiens, miEAA, miRPathDB GO Biological process mature

microRNAs (10):
hsa-miR-92a-3p, hsa-miR-422a, hsa-miR-33a-5p, hsa-miR-128-3p, hsa-miR-31-3p, hsa-miR-326, hsa-miR-3690, hsa-miR-29b-3p, hsa-miR-3692-3p, hsa-miR-149-5p
